GO term: respiratory chain complex
Species: Escherichia coli K-12
Database: Gene Ontology annotations
Description: Any protein complex that is part of a respiratory chain.
Identifier: GO:0098803
Synonyms: respirasome
Parent terms: is a protein-containing complex
Child terms with annotated genes: cytochrome o ubiquinol oxidase complex (4); NarGHI complex (3); proton-transporting ATP synthase complex (9); respiratory chain complex I (13); respiratory chain complex II (succinate dehydrogenase) (4); fumarate reductase complex (4)
Aspect: cellular component
Evidence codes: IBA biological aspect of ancestor

Genes annotated directly (1):
- cyoA (cytochrome bo3 subunit 2): part of, IBA

Further genes annotated to more specific terms (36):
- atpA (ATP synthase F1 complex subunit alpha)
- atpB (ATP synthase Fo complex subunit a)
- atpC (ATP synthase F1 complex subunit epsilon)
- atpD (ATP synthase F1 complex subunit beta)
- atpE (ATP synthase Fo complex subunit c)
- atpF (ATP synthase Fo complex subunit b)
- atpG (ATP synthase F1 complex subunit gamma)
- atpH (ATP synthase F1 complex subunit delta)
- cyoB (cytochrome bo3 subunit 1)
- cyoC (cytochrome bo3 subunit 3)
- cyoD (cytochrome bo3 subunit 4)
- fliI (flagellar export ATPase FliI)
- frdA (fumarate reductase flavoprotein subunit)
- frdB (fumarate reductase)
- frdC (fumarate reductase membrane protein FrdC)
- frdD (fumarate reductase membrane protein FrdD)
- narG (nitrate reductase A subunit alpha)
- narH (nitrate reductase A subunit beta)
- narI (nitrate reductase A subunit gamma)
- nuoA (NADH:quinone oxidoreductase subunit A)
- nuoB (NADH:quinone oxidoreductase subunit B)
- nuoC (NADH:quinone oxidoreductase subunit CD)
- nuoE (NADH:quinone oxidoreductase subunit E)
- nuoF (NADH:quinone oxidoreductase subunit F)
- nuoG (NADH:quinone oxidoreductase subunit G)
- nuoH (NADH:quinone oxidoreductase subunit H)
- nuoI (NADH:quinone oxidoreductase subunit I)
- nuoJ (NADH:quinone oxidoreductase subunit J)
- nuoK (NADH:quinone oxidoreductase subunit K)
- nuoL (NADH:quinone oxidoreductase subunit L)
- nuoM (NADH:quinone oxidoreductase subunit M)
- nuoN (NADH:quinone oxidoreductase subunit N)
- sdhA (succinate:quinone oxidoreductase, FAD binding protein)
- sdhB (succinate:quinone oxidoreductase,)
- sdhC (succinate:quinone oxidoreductase, membrane protein SdhC)
- sdhD (succinate:quinone oxidoreductase, membrane protein SdhD)
